Organism: Mus musculus
Source: ChIP-Atlas target genes
Method: ChIP-seq peaks within 1 kb of the transcription start site, averaged over public experiments; at most 1,000 genes are listed

Genes ranked by mean peak score (7):
Rps29, Parp2, Cyp24a1, Cyp7a1, Hpgds, Enpp2, Ugt1a1

Factor: Nr1i2 (nuclear receptor subfamily 1, group I, member 2)
